fatty acid elongase activity
Caenorhabditis elegans, Gene Ontology annotations

Catalysis of the reaction: a very-long-chain acyl-CoA + H+ + malonyl-CoA = a very-long-chain 3-oxoacyl-CoA + CO2 + CoA. This reaction is the first (condensation) step of the four-step fatty acid elongation cycle in the endoplasmic reticulum that extends fatty acids of C-16 or longer with an additional 2-C unit.

Identifier: GO:0009922
Synonyms: elongation of very long chain fatty acids activity; ELOVL; very-long-chain 3-ketoacyl-CoA synthase; very-long-chain 3-oxoacyl-CoA synthase; very-long-chain beta-ketoacyl-CoA synthase
Parent terms: is a acyltransferase activity, transferring groups other than amino-acyl groups
Aspect: molecular function
Evidence codes: IBA biological aspect of ancestor; IEA electronic annotation

Genes annotated directly: enables, IEA; IBA (9):
elo-2 elo-7 elo-8 elo-9 elo-1 elo-4 elo-5 elo-6 elo-3
